GO term: N-acetylgalactosamine-6-sulfatase activity
Species: Homo sapiens
Database: Gene Ontology annotations
Description: Catalysis of the hydrolysis of the 6-sulfate groups of the N-acetyl-D-galactosamine 6-sulfate units of chondroitin sulfate and of the D-galactose 6-sulfate units of keratan sulfate.
Identifier: GO:0043890
Synonyms: acetylgalactosamine 6-sulfatase activity; galactose-6-sulfate sulfatase activity; N-acetyl-D-galactosamine-6-sulfate 6-sulfohydrolase activity; N-acetylgalactosamine 6-sulfatase activity; N-acetylgalactosamine-6-sulfate sulfatase activity
Parent terms: is a sulfuric ester hydrolase activity
Aspect: molecular function
Evidence codes: EXP inferred from experiment; IDA direct assay; IEA electronic annotation; TAS traceable author statement

Genes annotated directly (1):
- GALNS (galactosamine (N-acetyl)-6-sulfatase): enables, IDA (part of chondroitin sulfate proteoglycan catabolic process) PMID:18285341; EXP PMID:22940367; TAS; IEA
